Gene list: Somatoform disorder
Species: Homo sapiens
Database: Enrichr library PheWeb 2019
Set type: genes mapped to variants associated with a trait
Resource: http://pheweb.sph.umich.edu/

Genes (16):
- RP11-62N21.1
- VRK2 (VRK serine/threonine kinase 2)
- SMOX (spermine oxidase)
- CTTNBP2NL (CTTNBP2 N-terminal like)
- SLIT2 (slit guidance ligand 2)
- CYYR1 (cysteine and tyrosine rich 1)
- KCND3 (potassium voltage-gated channel subfamily D member 3)
- WHRN (whirlin)
- CDH6 (cadherin 6)
- ADRA1D (adrenoceptor alpha 1D)
- SCARA3 (scavenger receptor class A member 3)
- CSMD1 (CUB and Sushi multiple domains 1)
- ADAMTS9 (ADAM metallopeptidase with thrombospondin type 1 motif 9)
- NUBPL (NUBP iron-sulfur cluster assembly factor, mitochondrial)
- TTC39B (tetratricopeptide repeat domain 39B)
- AMY1C (amylase alpha 1C)
